negative regulation of interleukin-8 production
Gallus gallus, Gene Ontology annotations

Any process that stops, prevents, or reduces the frequency, rate, or extent of interleukin-8 production.

Identifier: GO:0032717
Synonyms: down regulation of interleukin-8 production; down-regulation of interleukin-8 production; downregulation of interleukin-8 production; negative regulation of IL-8 production
Parent terms: is a negative regulation of cytokine production; is a regulation of interleukin-8 production
Regulates: negatively regulates interleukin-8 production
Aspect: biological process
Evidence codes: IEA electronic annotation

Genes annotated directly: involved in, IEA (6):
CACTIN, A0A8V0YHD2, WDR62, ANXA1, PTPN22, LOC107051449
